Organism: Homo sapiens
Source: miEAA, NPInter precursor

microRNAs (4):
- hsa-mir-196a-2
- hsa-mir-206
- hsa-mir-6807
- hsa-mir-98

microRNA set: EIF4E2
